# LTBR

Organism: Homo sapiens
Source: Harmonizome dataset Pathway Commons Protein-Protein Interactions
Set type: interacting protein
Association: protein-protein associations from low-throughput or high-throughput protein-protein interaction data
Measurement: association by data aggregation

lymphotoxin beta receptor (TNFR superfamily, member 3). This gene encodes a member of the tumor necrosis factor receptor superfamily. The major ligands of this receptor include lymphotoxin alpha/beta and tumor necrosis factor ligand superfamily member 14. The encoded protein plays a role in signalling during the development of lymphoid and other organs, lipid metabolism, immune response, and programmed cell death. Activity of this receptor has also been linked to carcinogenesis. Alternatively spliced transcript variants encoding multiple isoforms have been observed. [provided by RefSeq, Aug 2012] (NCBI Entrez Gene Database, 4055)

Genes (17):
- TRAF2 (TNF receptor associated factor 2)
- TNF (tumor necrosis factor)
- LTA (lymphotoxin alpha)
- DEAF1 (DEAF1 transcription factor)
- BIRC2 (baculoviral IAP repeat containing 2)
- HES1 (hes family bHLH transcription factor 1)
- TRAF5 (TNF receptor associated factor 5)
- DIABLO (diablo IAP-binding mitochondrial protein)
- ZMYND11 (zinc finger MYND-type containing 11)
- LTB (lymphotoxin beta)
- TRAF1 (TNF receptor associated factor 1)
- NFKB2 (nuclear factor kappa B subunit 2)
- TRAF3 (TNF receptor associated factor 3)
- TRAF4 (TNF receptor associated factor 4)
- UBC (ubiquitin C)
- TNFSF14 (TNF superfamily member 14)
- TRIM37 (tripartite motif containing 37)

Link: http://www.ncbi.nlm.nih.gov/gene/4055
